Organism: Homo sapiens
Source: DisGeNET, all sources
Class: Sign or Symptom

Score 0.3 or more (48):
AR, CFTR, MTHFR, OGG1, AHR, ALDH2, BAX, BCL2, CBL, CYP1A1, CYP17A1, ACE, TSC22D3, ENO1, STX2, ESR1, FSHB, NR5A1, GNRH1, GPX4, HOXD11, LDHC, LHB, LHCGR, MDM2,
MTR, MTRR, NOS3, POLG, PON1, RAD23B, SELENOP, SOD2, AURKC, TP53, KMT2D, CDC14A, NR1H4, CST8, TDRD7, DROSHA, ELOVL2, NSUN7, TAS1R3, DNAAF4, NANOS2, GNAT3, ENO4

Score below 0.1, mostly text-mined (22):
SLC26A3 DAZL DMPK IFNG IL6 CXCL8 IL10 IL11 PPT1 RARRES2 RPGR SLC9A3 SPAM1 TNF FKBP6 ADAM6 PSME3 DEFB126 USP26 ACRBP TPPP2 TMEM95

Disease: Subfertility, Male
UMLS: C0848676
